# xenobiotic metabolic process

Organism: Saccharomyces cerevisiae S288C
Source: Gene Ontology annotations
Aspect: biological process
Evidence codes: IMP mutant phenotype

The chemical reactions and pathways involving a xenobiotic compound, a compound foreign to the organism exposed to it. It may be synthesized by another organism (like ampicilin) or it can be a synthetic chemical.

Genes annotated directly (1):
- ECM38 (gamma-glutamyltransferase): involved in, IMP PMID:16857395

Further genes annotated to more specific terms (5):
- BDS1 (sulfuric ester hydrolase)
- DDI2 (cyanamide hydratase)
- DDI3 (cyanamide hydratase)
- FZF1 (Fzf1p)
- POT1 (acetyl-CoA C-acyltransferase)

Identifier: GO:0006805
Synonyms: xenobiotic metabolism
Parent terms: is a metabolic process; part of cellular response to xenobiotic stimulus
Child terms with annotated genes: cyanamide metabolic process (3); dodecyl sulfate metabolic process (1); xenobiotic catabolic process (1)
